Organism: Homo sapiens
Source: miEAA, miRPathDB Reactome mature

microRNAs (33):
- hsa-miR-6839-3p
- hsa-miR-6802-5p
- hsa-miR-193b-3p
- hsa-miR-8057
- hsa-miR-5693
- hsa-miR-4507
- hsa-miR-133a-5p
- hsa-miR-652-3p
- hsa-miR-98-5p
- hsa-miR-1293
- hsa-miR-192-5p
- hsa-miR-653-5p
- hsa-miR-1287-5p
- hsa-miR-146a-3p
- hsa-miR-2054
- hsa-miR-6822-3p
- hsa-miR-1203
- hsa-miR-4483
- hsa-miR-3940-5p
- hsa-miR-215-5p
- hsa-miR-138-5p
- hsa-miR-760
- hsa-miR-6770-3p
- hsa-miR-6748-5p
- hsa-miR-4481
- hsa-miR-4766-5p
- hsa-miR-4745-5p
- hsa-miR-4304
- hsa-miR-1276
- hsa-miR-34a-5p
- hsa-miR-615-3p
- hsa-miR-5004-3p
- hsa-miR-624-5p

microRNA set: Processing of DNA double-strand break ends
